Organism: Homo sapiens
Source: Rat Genome Database disease ontology annotations
Evidence codes: IDA direct assay; IMP mutant phenotype; ISO sequence orthology

Genes annotated directly (13):
- ACE2 (angiotensin converting enzyme 2): treatment, IMP PMID:25228068
- C3 (complement C3): ISO PMID:16143328
- CCL2 (C-C motif chemokine ligand 2): ISO PMID:12605265
- CCR2 (C-C motif chemokine receptor 2): ISO PMID:12605265
- CD40LG (CD40 ligand): treatment, ISO PMID:15972638
- CFB (complement factor B): ISO PMID:21216963 | treatment, ISO PMID:20806290
- ICAM1 (intercellular adhesion molecule 1): treatment, ISO PMID:7909311
- IFNG (interferon gamma): ISO PMID:1572694
- IL10 (interleukin 10): ISO PMID:11359436; ISO PMID:15240742 | treatment, ISO PMID:21296818; ISO PMID:22629453
- IL2 (interleukin 2): IDA PMID:7929845 | disease progression, ISO PMID:7803357
- IL4 (interleukin 4): disease progression, ISO PMID:7803357
- STAT3 (signal transducer and activator of transcription 3): ISO PMID:18424728
- TNFRSF1A (TNF receptor superfamily member 1A): ISO PMID:19635911

Disease: Experimental Autoimmune Uveoretinitis
An experimental animal model use for the study of retinitis combined with uveitis.  It is commonly induced with interphotoreceptor retinoid-binding protein (IRBP) (relapsing EAU) or retinal S-Antigen (monophasic EAU).
Identifier: DOID:9006642
Synonyms: EAU
Parent terms: is a retinitis; is a Experimental Autoimmune Uveitis
